Relations of Homo sapiens PIGR in MSigDB transcription factor motif sets, through Pathway Commons

PIGR has its expression controlled by GTF2A1; GTF2A2; IRF1; IRF2; IRF8; STAT1; STAT2; TCF3.